# PPIL4

Organism: Homo sapiens
Source: miEAA, miRTarBase mature

microRNAs (79):
- hsa-miR-6860
- hsa-miR-1247-3p
- hsa-miR-17-3p
- hsa-let-7b-3p
- hsa-miR-2467-3p
- hsa-miR-6776-5p
- hsa-miR-1262
- hsa-miR-4708-5p
- hsa-miR-6516-5p
- hsa-miR-122b-5p
- hsa-let-7f-1-3p
- hsa-miR-650
- hsa-miR-508-5p
- hsa-miR-6720-5p
- hsa-miR-520d-5p
- hsa-miR-6849-3p
- hsa-miR-6893-5p
- hsa-miR-6499-3p
- hsa-miR-891a-5p
- hsa-miR-6736-5p
- hsa-let-7a-3p
- hsa-miR-4722-5p
- hsa-miR-3163
- hsa-miR-548e-5p
- hsa-miR-5189-5p
- hsa-miR-485-5p
- hsa-miR-300
- hsa-miR-4649-3p
- hsa-miR-4695-5p
- hsa-miR-489-3p
- hsa-miR-766-3p
- hsa-miR-6884-5p
- hsa-miR-4282
- hsa-miR-3913-3p
- hsa-miR-542-3p
- hsa-miR-4252
- hsa-miR-558
- hsa-miR-3662
- hsa-miR-940
- hsa-miR-320a-3p
- hsa-miR-455-3p
- hsa-miR-4768-3p
- hsa-miR-4793-3p
- hsa-miR-4280
- hsa-miR-4487
- hsa-miR-381-3p
- hsa-miR-524-5p
- hsa-miR-661
- hsa-miR-6807-5p
- hsa-miR-95-5p
- hsa-miR-548l
- hsa-miR-1227-3p
- hsa-miR-652-3p
- hsa-miR-4701-3p
- hsa-miR-7703
- hsa-miR-939-3p
- hsa-miR-98-3p
- hsa-miR-143-3p
- hsa-miR-3187-5p
- hsa-miR-142-3p
- hsa-miR-4666a-3p
- hsa-miR-6742-3p
- hsa-miR-3612
- hsa-miR-1285-3p
- hsa-miR-1827
- hsa-miR-6511a-5p
- hsa-miR-6088
- hsa-miR-4770
- hsa-miR-6512-3p
- hsa-miR-4327
- hsa-miR-548n
- hsa-miR-3148
- hsa-miR-877-5p
- hsa-miR-1910-3p
- hsa-miR-6789-3p
- hsa-miR-6808-5p
- hsa-miR-612
- hsa-miR-6840-3p
- hsa-miR-3160-3p
